Experiment (factor, PMID, method, cell type, species): PRDM14 21183938 CHIPSEQ MESC MOUSE
Species: Mus musculus (genes given as human orthologs)
Database: ChEA3, literature ChIP-seq library
Content: genes bound by the factor in one published ChIP-seq study

Putative targets (1649):
TPD52, DNAJC18, P2RY1, SERTAD1, TTC29, WDFY3, IL6ST, IL34, PAX6, NXN, IRGQ, INO80C, JAK3, KLF5, SDK1, HAS3, FOXK1, HCK, ASS1, NFATC4, NFIB, PTGS1, RASSF3, NOCT, TMEM45B,
DUSP16, TMED1, AMPH, FAM199X, GRHL3, TUBB3, ADAM18, MPHOSPH6, MYB, KCNT2, CDH10, THUMPD3, RYBP, TMEM208, VPS37D, TCP11, PLAUR, CCNC, TRIM6, ERGIC1, KLF2, SLAIN2, TBX3, UBXN7, OTUD7B,
TRAK1, ATP5IF1, TNNI1, PGPEP1, BDNF, EIF4A3, LRRN3, GLRX3, UGCG, CD109, FOXP4, UPP1, DTX2, WWC1, KTN1, CDKN2AIP, GALNTL6, PIEZO1, FEM1B, MIR296, GADL1, LEKR1, REEP3, AOX1, FERMT2,
NAXD, DPEP3, DACT1, CDK17, LRATD1, VANGL1, GLIS3, AKR1D1, NDUFV3, PTP4A2, SOCS3, PTPN3, ENO2, SBSN, NARS2, CD9, NTRK3, CDK5RAP2, LRRC2, S100A14, CCND1, SMARCD1, ITPKC, INSYN2A, RBFOX2,
TAF8, COL14A1, CSNK1E, GOLGA4, HDGFL1, MYLIP, ITFG2, REEP1, GINS2, MYOF, PRDM16, GPR39, ARL6IP5, RAB3GAP2, TBC1D1, FBXO15, TULP3, CDC42EP4, ARRB1, DNAJC25, TMSB4X, ITGA5, TUBA1C, PGA5, HSPG2,
CDKN1B, ZBTB8B, ETFRF1, TMPRSS5, CYB5R1, TATDN2, MATN2, MKRN1, TBX2, ZBTB7B, PLCG2, CTLA4, CYTH1, GNB4, KCNJ8, DDX52, SIX2, DOCK9, NSD3, PDK1, NEU1, FGR, PRKN, NMNAT2, SACK1B,
LRPAP1, FABP3, COQ8B, PIP5K1C, ZDHHC18, SPG7, GRXCR2, UST, HSPB8, CUL3, POLR1D, AACS, DCUN1D3, FRS3, TRERF1, BBS1, PLCD3, NONO, SNX10, TRAF1, RABIF, ARHGAP32, HUS1B, KATNAL1, FADD,
HAS2-AS1, MIR99B, SLC9A9, STMN2, STK40, CLDN4, NT5E, ANXA2, SRL, TPRA1, FITM2, NODAL, AMACR, CMAHP, POU5F1, MRPS33, MPHOSPH9, PMP22, PUM1, ZDBF2, MACROD1, ELK1, RNF220, SLC37A1, TCTA,
NUDCD3, GATA4, SIRPA, STON2, TSPAN14, FRMD5, GRIK2, CHD6, YARS2, NGFR, PCMTD1, HOXB1, EEF1AKMT1, SERP2, RRAGD, PDGFRB, KRCC1, UTF1, DAPP1, KCNJ16, TMEM87B, CRAT, IGF2BP2, OGT, SARAF,
MTA3, DOK5, SIPA1L2, ATF7IP2, TRIM25, CRTAC1, CHAC2, HGF, DIP2C, DCAF12, SERTAD2, ABCC12, IL25, ERCC4, RAD54B, SPRED2, TRIP4, SCAF4, FGFBP1, RPTOR, TIPIN, SPRY2, COMMD3, MIR103A1, SOCS2,
RPS3A, CRP, EIF1, KCND2, CDCA7L, TIMM22, SIRT5, LATS2, ATP2B4, GABRG3, RNASEH2A, POLR3G, SLC16A9, VEGFA, SEMA4D, CSGALNACT1, RAB12, BMP7, EIPR1, SCMH1, TCF12, CCN1, PMS1, HES1, STMN1,
RAB4A, MVB12B, IFITM1, ATP5MC1, MEGF11, CSRP2, EYA3, IRX3, TRA2B, NPTX2, IGFBP2, B4GALT1, RBM15, CGA, KDR, KLHL8, TRIM62, HELLS, IRF8, GDAP1L1, SLC35F3, CTBP2, DNMBP, MMP20, RHOF,
PIM1, CRMP1, GULP1, SPESP1, LIMK1, BBS9, WAPL, INTS3, BOC, PLRG1, ID3, EARS2, PCIF1, GNA13, IER2, INTU, TNFAIP2, WSCD1, SUFU, TDRD3, RREB1, ASB17, USP2, EIF4E1B, IPO5,
TMEM39A, MAGI1, TCF7L1, MGAT5, FGFR4, AKAP12, NT5M, PKP4, INHBB, PECAM1, NPPC, BRD1, IRX2, RPS14, GSX2, ZFHX3, CAMK1D, BTN2A2, MIDN, NINL, PDGFRA, NECTIN4, INPP4A, DLG1, IDO1,
NOG, ST8SIA2, ADGRD1, RCHY1, CASQ2, ADAR, SFRP2, SASH3, SLC25A36, RGMA, NSD1, GFI1B, DYSF, GLUD1, LIN28A, PITPNM2, OPN1MW, DUSP6, SPOCK1, LBR, LDHA, RIN3, TNF, PAWR, EED,
AEBP2, EIF3K, TOE1, PTPDC1, PITPNC1, CDK19, TRIM24, ETV5, BARHL1, EPS8, NMUR1, FAM169A, TRPC4AP, GPR4, SHQ1, HYAL1, INSC, SOX13, ITPKB, PSMD12, ADGRA3, NRP2, FOXO3, FBXL18, DRD3,
INTS7, RAPGEF1, HIC2, NAV2, FAT1, MYO1E, FZD7, CHST3, CCDC28A, EEF2K, TLE2, FOXP1, FAM110A, PLEKHG2, SRP9, GALC, CAPNS1, ELF4, CCDC40, LTA4H, SYNGR1, B3GNT7, CYP26B1, YWHAZ, SHISAL2A,
HERC4, SKAP2, RAB1A, PSMA8, VDAC1, SLC12A7, DCTD, CCDC162P, C2CD2L, MARK3, GRAMD2A, LCOR, TLR1, KCNS3, PTPRF, FBXO36, CLNK, RPS6KA1, GPRC5B, PEPD, RAI14, SSH1, CBX3, LENEP, PCBP1,
INF2, NUDT4, DUSP29, PCBD1, MLEC, PCMT1, UTRN, SCEL, SRRM3, NKIRAS2, NDUFA8, RPN1, LRP1B, BTG1, RABGGTA, SLC10A7, METTL16, NKX6-2, EIF4G3, LEF1, GJD3, BICC1, PPRC1, RPL39, IREB2,
SYT2, SELENOK, SETDB1, ALPK3, SDC4, RASSF1, LUZP1, CTNND1, SIX3, ADAMTSL4, GRSF1, COX10, SEMA4F, PAK4, HLTF, RAX, TMSB10, OTX2-AS1, CACNA2D1, VWF, CAND1, MAPKAP1, HSPB1, PRICKLE1, ANKRD6,
NSF, SLC7A7, FAM174B, MGAT5B, DHX37, ZBTB45, GALNT2, CCDC54, SLC30A1, MYO18A, CAPN7, MAGEA10, ITSN1, DARS1, CMAS, MC1R, SOX1, ELN, TJP1, USP28, NTN4, SMAD7, SEMA4B, SVEP1, MDGA1,
RDH10, RAMP2, JUN, SLC9A5, ENGASE, NCKAP5, GPR162, ZMYM3, CKAP4, GLUL, GFPT2, FMR1NB, ATP1B1, PAX1, FAM43A, BBS5, GAB1, SPP1, SOST, TMEM177, UBE2D2, ST3GAL4, ALDH18A1, USP5, LGI1,
CSPG5, AUTS2, AP4S1, CALM2, ODAD4, TCOF1, BLOC1S3, ANKRD2, IKZF4, MIR10A, MAP3K2, ANXA5, AKAP7, TTBK1, PDGFA, ABHD2, CAMSAP2, BNC2, VSTM2L, FAM53A, TSHZ2, PCYOX1L, CD47, GPR142, FGFR2,
SLC28A3, MED14, IGFBP3, WNT8A, BNIP1, ARID3A, DSP, TTLL3, ACKR1, LLGL2, ACP5, RPS6KA5, FANK1, NECTIN3, DCBLD1, MUC1, IRAG1, HEXIM1, DKK3, WAC, ADGRL2, HKDC1, SHB, SLC30A2, BUB1B,
IFNAR1, STRA6, CDC14B, RBPMS2, NIPSNAP3B, TLE3, SYT5, SNAI1, SGMS1, SRC, AMOTL2, LMCD1, ARRDC1, LIFR, CHMP1B, FAM43B, APOH, SNX16, EEF1A2, LAPTM5, XRN2, UBXN10, KCNJ2, IPO8, REL,
GPR85, ARHGAP33, FBXO44, PML, GADD45A, GABPB2, FGD1, DACT2, CASZ1, LYPD6B, ARID1B, LCTL, ALDH2, ARHGAP26, SOX11, DLGAP4, SNX14, NLGN1, GPX8, SRSF9, PEG10, MAP4K3, BCAM, GART, ATP5PO,
LGALS8, NPEPPS, PRKAR2A, SULF1, RAN, EHMT2, TMC5, RPS19, BTRC, AIFM1, LDLRAP1, MRPL52, B4GALT5, INPP4B, CCN6, MAD2L1, RBFOX1, MEIS2, PSME4, ADPRH, APOLD1, FAM117A, GGT6, CDC42EP3, ARID5B,
TUBB2B, SULF2, PPP1R14A, ONECUT3, ZFP64, MAGEB16, BLNK, NDRG4, SENP2, ATP6V0A1, PELO, GRB10, RRAGC, SLC26A9, RAI1, FLRT3, DAPK2, STK17B, NKX6-1, GALNT17, ANKMY2, USP26, ISG20, ABRA, MDFIC,
LY96, NPR1, FSCN1, AHDC1, HERC1, RDH14, XRCC4, YTHDF2, STARD8, ADAM19, SPRED1, BMS1, LRFN1, ZFP36L1, NCOA3, MT1A, SNORD12, RBBP8, DNMT3A, EPHA4, NFE2, AASDHPPT, CCNYL1, SNORD88A, UQCRB,
MMP9, SNTB2, SORBS1, NFKB1, SMYD3, BRD2, ATP6AP2, CDK15, MAX, MSGN1, SPARCL1, EN1, MPND, ANAPC10, EMC8, CBX7, PPP1R9B, NETO2, SYT13, CNOT2, SLC1A4, WNT5B, ABR, CALM1, CEMIP2,
FRK, CLIC5, RIF1, ARMC1, TIFAB, CISH, BHLHA15, CREB3L3, SPIRE2, BCAS2, PREP, SLC35F2, PPP2R5D, PODXL, MED12, CCNQP1, TESC, PLEKHA5, FRMPD1, FOXN2, GLOD5, CAMK2N1, FLVCR2, TAC4, ATG9A,
ARID1A, IFT81, YBX3, ZFAND5, LONRF2, ETAA1, ARHGAP21, JAZF1, SEMA5B, BARX2, RNF19A, ADGRL1, RPS21, PTP4A3, CCDC62, ANGPTL1, GSR, MTNR1A, EBF4, POLR2J, SPRY4, CACNG6, DLC1, DHX40, NACC2,
XBP1, CASTOR2, MYL11, SLC44A1, NCOR1, RCC2, DEPDC1B, NCALD, IRX5, TRMT1, PLS3, RPS13, POU1F1, RBM28, WHRN, TMEM163, RHPN2, NEDD4L, CIDEA, DET1, KLHL15, PCNX2, UBE4B, TOM1, SRGN,
NCF2, F2RL1, EDN2, GPBP1, PIK3C2B, TDRD5, RNF24, PCYT1B, DNMT3L, COPS8, LACTB2, GSTM1, TCF25, TSC22D1, SLC16A7, GTF2IRD1, COL18A1, COL13A1, KIF11, AKAP1, TNS3, CHMP2B, TRIM44, TRH, PRRX1,
SOX2-OT, ST13, MAPK1IP1L, PCBP3, FBXO27, SH3BP4, HDAC3, ALDH3A2, PPP4R3A, CCNE1, ABCG1, CHIC2, CPNE2, NYX, SNORD11, MTOR, GDI2, TMEM200A, MBIP, TXN2, ADORA1, CBX1, ALDH1A2, PPARD, GRIK3,
PLA2G4D, SNORA75, BCOR, NHSL2, PSD2, BHLHE40, ZCCHC13, MRPS27, KCNG4, PPP1R9A, POU2F3, TERF2IP, SPIN1, CCDC138, NAGS, MLLT6, TIMP1, BTD, UBE2O, EIF4E2, VAC14, ABLIM3, SGCA, RBP7, NDUFA10,
FNDC7, NFXL1, ACKR4, ERI3, SH3PXD2A, RASGRP2, PPM1A, HARBI1, ATP8A2, CTCFL, BANP, PGLYRP1, DUSP12, HPS3, INA, SEZ6, TET2, LRRC36, SFI1, ZC3H12A, DAB2IP, UHRF1, PPP6C, KLF9, STX2,
SDCBP2, DPYS, CRY2, MSX2, TMED10, MYADML2, BEX3, CIBAR2, GPR158, NR1I4, LIMCH1, LY6G6E, RFNG, NCOA2, PLCXD1, PARP16, GJB4, DCTN2, CYB5B, ADNP2, GOT2, CCDC160, PECR, EXOC6, SLC2A3,
EML1, MAPK13, SLC35E4, FGF21, KANK4, TJAP1, RARRES1, FXN, BCL9L, SIK1, LMTK2, HMGCR, FOXN3, GLRX5, KIF5B, UBL3, PRTG, SPRED3, PLPP3, ARRDC5, DNAI7, HCN4, ZMIZ1, MAST4, HUNK,
PSORS1C2, SPARC, TLR5, SNX24, PTCH1, CERS6, SOX2, SMAD6, RIN1, CACNA1B, ASAP2, HAAO, CHST8, UCKL1-AS1, BAMBI, WDR7, HSD17B13, OVOL1, MACF1, ZC2HC1A, RBPMS, SLC25A17, PAQR5, SEMA3D, TOB1,
OPA3, FOXI3, CCNJL, ZXDC, LAMA1, TRIB2, TMOD2, ARRDC3, NINJ2, LARP4B, PHLDA1, MIR568, GLI2, SLC26A5, LAMC2, RPN2, NDN, ABHD5, CTSD, GPC3, SOD2, ANXA11, ABCB8, PPHLN1, TMEM131,
FRMD8, C1QL4, KLF6, DCSTAMP, SLC8B1, NPM1, IZUMO1R, GPT2, PTGR2, FUBP3, NOTCH3, ATP6V1C1, ETNK1, MIR128-2, SBK1, FAAH, NSD2, PIAS1, VPS41, WNT9A, HRH2, ABCC4, RHOU, MTMR3, KIAA1217,
TTYH1, TMCO6, NTN1, DNMT3B, PAFAH1B1, AGTRAP, GRAMD2B, SYT3, ARHGAP8, VSIG10, UBE2G2, CD2, PRR7, APOD, NUDT3, CUBN, DLEU7, NOS1AP, LCP2, CPSF4L, HHLA1, ARL4C, ZBTB43, OSR2, HOOK3,
SP3, DHX58, TSPO2, TNFRSF21, GGTA1P, TCF7L2, HABP2, ITGA6, IGSF21, CHRM4, CCDC141, CAND2, UBE2Q1, FOXA2, CAPZA1, DNAJB1, TGIF1, FREM2, CSRP1, NOL9, FXYD6, OPA1, CEP78, PIM3, PMAIP1,
STX11, FER1L4, SHROOM3, KLF10, CXXC5, RUNDC3A, ASIC1, EPHA2, KRAS, CPZ, HSPA8, GRAMD1A, MCU, PLEKHF2, H2AZ1, FZD8, ZNRF4, LIF, MIR135B, NEUROG3, LY86, TEAD1, NFE2L3, HNRNPR, LEMD1,
OPLAH, QRSL1, OLFML2A, UBA1, ID4, PAX5, GTSE1, MEG3, NR4A1, DHX35, USP1, SCGB1C1, HS3ST3B1, KLHL36, SVIL, NAV1, EVX1, TLE4, MTM1, EBF1, RLIM, SESN3, RYR1, PPP1CC, E4F1,
MICAL1, COMMD7, TMEM64, BST1, USO1, ATL2, ACTB, CEP68, FGFR1, C2CD4B, AKAP8, JARID2, RPA1, AK7, CDH1, KCMF1, KLF7, DHRS7, PRUNE2, ISG15, KDM3A, ANKRD50, FCHSD2, RBBP7, MYC,
AJAP1, PCNX1, RHOA, LDHD, ROCK2, ARHGAP36, PVT1, GALNT9, EFR3A, SOX4, UNC5B, TBC1D9, DLG3, RAB3GAP1, SLC38A2, SOX9, TMEFF2, CDCA7, KLF3, SMAGP, UCK2, SIK3, DCLK2, DENND2A, TJP2,
CLVS2, ELFN1, JAKMIP1, RNF44, DMTN, INSL3, AQP11, CDC20, PRICKLE2, CDS2, SALL1, PRDM1, PACRG, ADGRB2, BCAR3, PARVB, PLTP, LAS1L, NCAPH, OXR1, NTMT1, ZMAT4, TOMM20, STAT6, BCAS1,
EEA1, ST6GALNAC6, NR5A2, LYRM2, SPINT1, GPD2, RARA, HK2, FOXH1, MBP, ACKR3, RBM25, AQP2, CHD9, RAC2, BICRA, PAFAH1B3, OGDHL, NALF1, ZC3H10, ADGRA1, ABCA4, FGF6, XKR5, RAB5A,
TIMP3, KIT, GNAS-AS1, CREB1, TACC2, GAN, TULP1, POFUT2, TSPAN33, HUS1, NLE1, ACVR1B, MTHFD1L, SMARCAD1, MIR365B, ROR2, HMGB3, FOXO1, PANK3, ZP3, PPP2R2A, EYA2, TENM2, NPEPL1, KLK10,
ZSCAN2, FAM111A, PDE8A, RFXAP, ADAMTS9, LBX1, JUP, PTOV1, NAF1, ANKRD35, DENND6B, FRMD4B, TBCA, LRIG1, HSD17B3, TRIM2, IGF2BP1, UBXN11, ZBTB7C, ZBTB12, NDRG2, DNASE1, CPNE5, PAX8, PLXDC1,
RPL14, DDR1, MORC1, GALR1, FLI1, GSC, ACP3, PORCN, HM13, MYCN, SLC22A12, TNK2, RUFY4, IP6K2, HECW1, CCDC59, RND2, PTMS, IFNAR2, NHSL1, TNP1, HBP1, CDK6, MAP3K7, GPR37L1,
VTI1A, NFAT5, RPS4X, TM6SF1, CDX4, TMEM212, OSBPL11, UPK3B, SHF, ZIC3, CSMD3, PDPN, RRP1, CHD7, B4GALNT3, KCNJ12, FUNDC1, DLGAP3, TAPT1, MRPS12, PMPCB, P2RY6, MOAP1, GTSF1, ADGRE5,
PDCL2, LRRC28, PARVG, NUP155, TNIP3, PRX, EIF2D, ARHGAP23, SLCO2A1, CLASP1, BCL3, SHC1, MYH10, NOTCH1, MIR145, FGD2, NFATC3, BDKRB2, PNRC2, BMP4, PTEN, NFU1, OXGR1, CIC, MIR582,
PURA, FNBP1, SLC7A5, MYCL, SMS, ABHD11, RIC8B, PDCD7, TULP2, YWHAQ, RPLP0, PHOX2B, AP3S2, CASQ1, SGK1, NSUN7, SLC25A1, ENC1, LOXL4, PPP1R1A, KIZ, SALL4, YJU2B, LRRIQ4, GNE,
SRSF3, STK32C, S1PR1, KHDRBS1, PHC3, PRDM14, CHD2, RAB6B, CDS1, TMEM79, STON1, TRAPPC3, MYH13, EXD1, FNIP2, FN1, PMFBP1, CAPN3, WWC2, CXCR3, GNAT3, NPS, SLC5A1, CBFA2T3, KIF9,
CLMN, AFF1, NIPA2, MLANA, ABTB3, ADGRL3, INSIG2, SREBF2, KRT14, TBC1D13, CBFA2T2, YPEL2, ASNS, DNAJC6, RPL39L, TMEM220, MIR761, ERBIN, PCDH7, ARHGEF11, EPAS1, KCNS2, SEC14L1, LHFPL7, KLHL5,
PDCD6IP, STK25, CHORDC1, ADGRA2, GGNBP2, GNPNAT1, TCEA3, CRIP1, CEP55, ETV4, NCOA7, TAF5L, ACTRT3, CHST7, AGPAT3, SLC25A14, CNEP1R1, STN1, NOVA2, SASH1, INCA1, HOXB13, RIPK2, ERAP1, TMBIM1,
FOXD3, PJA1, RARG, CCDC69, PSMF1, PTPN14, DBX1, SLTM, TAGLN2, MED13L, PHF12, DIO3OS, HSCB, SLC20A2, GNAI2, PSTPIP1, CTDSPL, SSR2, COL8A1, RAB3C, TMEM132C, NFKBIB, GET4, FANCL, GFOD1,
LARP4, ARHGEF2, ELK3, SHANK3, DDIT4, POMP, NSUN5, ADORA3, CDC50B, LPP, ERICH1, VCAN, HOXA1, TMEM120B, NPL, PIR, THOC7, DCTN6, TNFRSF13C, MRPS23, TENM4, USP9X, DIRAS2, HDAC8, ANKS4B,
MED12L, SNURF, MTR, DYRK3, SLC6A6, ANAPC16, HDGF, ATG7, THAP12, LRRC9, SIGLEC1, VILL, MYO10, UCP3, MIF, H2AX, DCDC2, PIK3IP1, ARL3, CDC123, KIRREL1, PARD3, GTF3A, ACSS2, LMO1,
RAPGEF4, FLYWCH2, CYLD, PIK3R5, COX4I1, DMRTA2, DGKG, BST2, AMD1P2, SLC35G1, MRPL12, BEND3, ASXL1, NIBAN2, CLINT1, NFKB2, HOMEZ, SLC23A2, ZFC3H1, WIF1, OPRD1, FLOT1, EOMES, SMPD3, KLHL21,
KCNC2, ALPL, NMU, CLTB, MDFI, MKLN1, NFE2L2, SLC1A5, LRPPRC, PRPF18, CPE, NOS1, GNG7, ZCCHC10, DNAJC14, SLC26A11, ATP11C, LMX1B, ILDR1, TXNRD1, XPNPEP1, BPNT1, PCDHGA12, RNF216, SIRAL2,
F13B, CFDP1, GATA1, STK10, ARL15, MGMT, UNC5CL, LRGUK, HHIPL1, MARK4, MRPL51, MAN2A1, TTLL11, PCDH10, CPSF6, FIS1, TM9SF4, JMJD1C, PRR5L, PTPN13, TEAD4, GCOM1, ZBTB1, PHB1, EXT1,
GPRC5A, YBX1, CENPV, PEX13, SLC25A5, PSEN2, GNA14, TOP2B, SLC4A3, WASF2, STAG2, STARD13, KLF13, HSPB3, SMARCC2, LYG1, MCTP2, SCAMP5, KCNK16, ASB4, PPP1R21, STRN, KLF4, RPL38
